Organism: Canis lupus familiaris
Source: Gene Ontology annotations
Aspect: biological process
Evidence codes: IEA electronic annotation

Genes annotated directly (1):
- PARK7 (Parkinsonism associated deglycase): involved in, IEA

GO term: glyoxal metabolic process
The chemical reactions and pathways involving glyoxal.
Identifier: GO:1903189
Synonyms: glyoxal metabolism
Parent terms: is a aldehyde metabolic process
